Organism: Sus scrofa
Source: Gene Ontology annotations
Aspect: biological process
Evidence codes: IBA biological aspect of ancestor; IDA direct assay; IEA electronic annotation; ISS sequence or structural similarity

Genes annotated directly (6):
- EDN2 (endothelin 2): involved in, IBA
- NMU (neuromedin U): involved in, IDA PMID:3839674
- EDN3 (endothelin 3): involved in, IBA
- F2R (coagulation factor II thrombin receptor): involved in, ISS
- EDN1 (endothelin 1): involved in, IBA
- RHOA (ras homolog family member A): involved in, ISS

Genes annotated directly: involved in, IEA (6):
- ADRA1A (adrenoceptor alpha 1A)
- CHRM3 (cholinergic receptor muscarinic 3)
- CTTN (cortactin)
- MYOCD (myocardin)
- SPHK1 (sphingosine kinase 1)
- SRF (serum response factor)

Further genes annotated to more specific terms (5):
- MYLK (myosin light chain kinase)
- OXTR (oxytocin receptor)
- OXT (oxytocin/neurophysin I prepropeptide)
- GPER1 (G protein-coupled estrogen receptor 1)
- SPX (spexin hormone)

GO term: positive regulation of smooth muscle contraction
Any process that activates or increases the frequency, rate or extent of smooth muscle contraction.
Identifier: GO:0045987
Synonyms: up regulation of smooth muscle contraction; up-regulation of smooth muscle contraction; upregulation of smooth muscle contraction
Parent terms: is a regulation of smooth muscle contraction; is a positive regulation of muscle contraction
Regulates: positively regulates smooth muscle contraction
Child terms with annotated genes: positive regulation of uterine smooth muscle contraction (3); positive regulation of gastro-intestinal system smooth muscle contraction (1); positive regulation of vascular associated smooth muscle contraction (1)
